# RRP8

Organism: Homo sapiens
Source: Enrichr library huMAP
Set type: proteins that physically interact with the named protein or belong to its complex
Resource: http://proteincomplexes.org/

Genes (32):
RPL7L1, MYEF2, TENT4B, LLPH, DKC1, IMP3, DDX27, RBM28, PES1, ZC3HAV1, GTPBP4, CCDC137, RPF2, GNL3, NSA2, ZNF771, STAU2, DHX30, IMP4, DDX21, GZF1, FTSJ3, REXO4, MOV10, NOP16,
DDX56, MYBBP1A, RRS1, LARP7, EBNA1BP2, DDX24, NOP53
